infective endocarditis
Homo sapiens, Alliance of Genome Resources disease annotations

An endocarditis that is characterized by inflammation of the endocardium caused by infectious agents.

Identifier: DOID:0060000
Synonyms: infective endocarditides
Parent terms: is a endocarditis; is a bacterial infectious disease; is a fungal infectious disease
Evidence codes: IAGP association of genotype and phenotype

Associated genes (1):
- TLR6 (toll like receptor 6): implicated, IAGP PMID:25213166
